Organism: Homo sapiens
Source: Enrichr library Reactome 2022
Set type: genes taking part in a curated pathway
Resource: https://reactome.org/download-data

Genes (181):
ALYREF AQR BCAS2 BUD31 CASC3 CCAR1 CD2BP2 CDC40 CDC5L CHERP COLEC12 CPSF1 CPSF2 CPSF3 CPSF4 CPSF6 CPSF7 CRNKL1 CSTF1 CSTF2 CSTF2T CSTF3 CTNNBL1 CWC15 CWC22
CWC25 CWC27 DDX23 DDX42 DDX46 DDX5 DHX15 DHX16 DHX38 DHX9 DNAJC8 EFTUD2 EIF4A3 ELAVL1 ELAVL2 FIP1L1 FUS GCFC2 GPKOW GTF2F1 GTF2F2 HNRNPA0 HNRNPA1 HNRNPA2B1 HNRNPA3
HNRNPC HNRNPD HNRNPF HNRNPH1 HNRNPH2 HNRNPK HNRNPL HNRNPM HNRNPR HNRNPU HNRNPUL1 HSPA8 ISY1-RAB43 LSM2 LSM3 LSM4 LSM5 LSM6 LSM7 LSM8 MAGOH MAGOHB MTREX NCBP1 NCBP2
NUDT21 PABPN1 PAPOLA PCBP1 PCBP2 PCF11 PHF5A PLRG1 POLR2A POLR2B POLR2C POLR2D POLR2E POLR2F POLR2G POLR2H POLR2I POLR2J POLR2K POLR2L PPIE PPIH PPIL1 PPIL3 PPIL4
PPIL6 PPWD1 PQBP1 PRCC PRPF19 PRPF3 PRPF31 PRPF38A PRPF4 PRPF40A PRPF6 PRPF8 PTBP1 PUF60 RBM17 RBM22 RBM42 RBM5 RBM8A RBMX RNPS1 SART1 SF1 SF3A1 SF3A2
SF3A3 SF3B1 SF3B2 SF3B3 SF3B4 SF3B5 SF3B6 SLU7 SMNDC1 SNRNP200 SNRNP27 SNRNP40 SNRNP70 SNRPA SNRPA1 SNRPB SNRPB2 SNRPC SNRPD2 SNRPD3 SNRPE SNRPF SNRPG SNRPN SNU13
SNW1 SRRM1 SRRM2 SRRT SRSF1 SRSF10 SRSF11 SRSF2 SRSF3 SRSF4 SRSF5 SRSF6 SRSF7 SRSF9 SUGP1 SYF2 SYMPK TFIP11 TRA2B TXNL4A U2AF1 U2AF1L4 U2AF2 U2SURP UPF3B
USP39 WBP11 WBP4 WDR33 XAB2 YBX1

Set: mRNA Splicing - Major Pathway R-HSA-72163
